regulation of kinetochore assembly
Saccharomyces cerevisiae S288C, Gene Ontology annotations

Any process that modulates the rate, frequency, or extent of kinetochore assembly, the aggregation, arrangement and bonding together of a set of components to form the kinetochore, a multisubunit complex that is located at the centromeric region of DNA and provides an attachment point for the spindle microtubules.

Identifier: GO:0090234
Parent terms: is a regulation of chromosome organization; is a regulation of protein-containing complex assembly; is a regulation of organelle assembly
Regulates: regulates kinetochore assembly
Child terms with annotated genes: negative regulation of kinetochore assembly (1)
Aspect: biological process
Evidence codes: IMP mutant phenotype

Genes annotated directly (1):
- RIO1 (protein kinase RIO1): acts upstream of or within, IMP PMID:37263996

Further genes annotated to more specific terms (1):
- CNN1 (centromere-binding protein CNN1)
